# negative regulation of transformation of host cell by virus

Organism: Mus musculus
Source: Gene Ontology annotations
Aspect: biological process
Evidence codes: ISO sequence orthology

Any process that stops, prevents or reduces the frequency, rate or extent of transformation of host cell by virus.

Genes annotated directly (1):
- Fbln1 (fibulin 1): involved in, ISO

Identifier: GO:1904188
Synonyms: down regulation of transformation of host cell by virus; down regulation of viral transformation; down regulation of viral transformation of host cell; down-regulation of transformation of host cell by virus; down-regulation of viral transformation; down-regulation of viral transformation of host cell
Parent terms: is a negative regulation of biological process; is a regulation of transformation of host cell by virus
Regulates: negatively regulates symbiont-mediated transformation of host cell
